Zfp239 (zinc finger protein 239)
Mus musculus, DoRothEA, low-confidence levels D and E

Confidence scale: A (highest, curated) to E (lowest, predicted from motifs or co-expression)

Confidence E, negative mode of regulation (1):
- Rbp3 (retinol binding protein 3, interstitial)

Confidence E, positive mode of regulation (624):
1110038F14Rik, 1700030J22Rik, 1700123O20Rik, 2210016L21Rik, 4932415D10Rik, Aagab, Aars1, Abcb8, Abcf2, Acad9, Acly, Actl6a, Acy1, Ado, Adprs, Adsl, Agpat1, Ahsa1, Aifm2, Airim, Aldh18a1, Alg1, Alg3, Alg8, Alkbh2,
Anapc7, Anks6, Ap3m1, Ap4s1, Apeh, Aptx, Arih2, Arl14ep, Armc6, Armc9, Atad3a, Atic, Atxn10, AU015836, B3galt6, Banf1, BC003965, Bccip, Bcs1l, Bend3, Bms1, Bnip1, Bola3, Bop1, Brd3os,
Brix1, Btf3l4, Bysl, C1galt1c1, C1qbp, C87436, Cad, Camk1, Ccdc137, Ccdc142, Ccdc86, Cct2, Cct3, Cct4, Cct5, Cct6a, Cct7, Cdc123, Cdk20, Cdk4, Cep15, Cep19, Cep41, Cep89, Cerk,
Cgref1, Chac2, Chchd4, Chmp7, Chst10, Ciapin1, Cisd1, Clba1, Clptm1l, Cmss1, Cndp2, Cnih4, Cnot10, Coa4, Coa6, Coa7, Copb2, Copg1, Cops3, Cops7a, Copz1, Cpsf3, Cstf2, Ctps1, Dap3,
Dars2, Dcaf13, Dcaf4, Dclre1a, Dcps, Dctd, Dcun1d5, Ddx10, Ddx19a, Ddx19b, Ddx31, Ddx49, Derl2, Desi1, Dffa, Dhodh, Dhx30, Dhx37, Dhx9, Dimt1, Dkc1, Dlat, Dmac1, Dnaja3, Dnajc10,
Dolk, Dolpp1, Dpagt1, Dph2, Dph3, Dph5, Dpm2, Dpp3, Dus2, Dyrk4, Ears2, Ebna1bp2, Ece2, Edc3, Eef1akmt1, Eef1e1, Eef2kmt, Eefsec, Ei24, Eif2b1, Eif2b3, Eif2s1, Eif3i, Eif4e2, Eipr1,
Elavl1, Elp3, Emc1, Emg1, Enoph1, Entr1, Eprs1, Eral1, Ergic2, Ergic3, Eri1, Eri3, Exo5, Exosc1, Exosc2, Exosc3, Exosc4, Exosc5, Extl2, Fahd1, Fam114a2, Fam120a, Fam216a, Fam241b, Fam98a,
Farsa, Farsb, Fbxo16, Fbxw9, Fcgr1, Fdxacb1, Ferry3, Ficd, Fkbp14, Ftsj1, Fxn, G6pc3, Gar1, Gart, Gcsh, Gemin5, Gemin6, Gfm1, Gfm2, Glrx3, Glyr1, Gmppb, Gnpda1, Gnpnat1, Gosr2,
Gpatch4, Grwd1, Gspt2, Gtf2h3, Gtf3c6, Gtpbp4, H13, Hax1, Hdac2, Heatr1, Hgh1, Hmbs, Hpf1, Hsp90aa1, Hsp90b1, Hspa9, Hyou1, Iars1, Ift56, Imp4, Impdh2, Ints5, Ints7, Ipo13, Ipo4,
Ipo9, Itpa, Jmjd4, Kbtbd6, Kbtbd7, Kdelr2, Kif9, Klhl42, L3mbtl2, Lars2, Lcmt2, Leo1, Lig3, Lmnb2, Lpcat1, Lsm12, Lsm5, Ltv1, Lyar, Lyrm2, Lyset, Lztr1, Magohb, Mak16, Maneal,
Mars1, Mcat, Mcts1, Mdh1, Mecr, Med20, Med31, Med8, Mesd, Mettl1, Mettl13, Mettl2, Mettl6, Mlec, Mlh1, Mmaa, Mmachc, Mon1a, Morc2a, Morc2b, Mpi, Mrm1, Mrm2, Mrpl1, Mrpl13,
Mrpl15, Mrpl17, Mrpl19, Mrpl20, Mrpl24, Mrpl27, Mrpl3, Mrpl35, Mrpl36, Mrpl4, Mrpl40, Mrpl52, Mrpl57, Mrpl58, Mrpl9, Mrps10, Mrps11, Mrps14, Mrps17, Mrps23, Mrps26, Mrps35, Mrps7, Mrto4, Msantd4,
Mtch2, Mterf3, Mtg2, Mtnap1, Mybbp1a, Mycbp, Nabp2, Nacc1, Nars1, Nat10, Nat9, Ncbp1, Ncbp2, Ncdn, Ndc1, Ndufa9, Ndufab1, Ndufaf1, Ndufaf2, Ndufaf4, Ndufv3, Neil2, Nek6, Nhp2, Nifk,
Nip7, Nle1, Nln, Nme1, Nme6, Nme7, Noc2l, Noc3l, Nol11, Nol6, Nol7, Nolc1, Nom1, Nomo1, Nop14, Nop56, Nr2c2ap, Nsun5, Nubp1, Nufip1, Nup35, Nup62, Nup88, Nutf2, Nutf2-ps1,
Odc1, Ogfod1, Orc5, Ostc, P3h4, Paics, Pak1ip1, Parp1, Pars2, Pbdc1, Pcnx4, Pdcd11, Pdcd2, Pdcd2l, Pdcl3, Pdia4, Pdss1, Pfas, Pfdn6, Pgam5, Phb1, Pigw, Pigx, Pknox1, Plod3,
Pno1, Pnpo, Pnpt1, Pold2, Poldip2, Pole3, Polr1a, Polr1b, Polr1c, Polr2d, Polr3b, Polr3k, Pomgnt1, Pomt2, Pop1, Pop4, Pop7, Ppat, Ppil1, Ppp1r8, Ppp2r3c, Preb, Prep, Prkag1, Prmt3,
Prmt5, Prmt6, Prpf19, Psma3, Psma4, Psma5, Psmb7, Psmd1, Psmd14, Psme3, Ptprf, Ptrh2, Puf60, Pum3, Pus1, Pwp1, Pycr1, Pycr2, Pycr3, Qsox2, Qtrt2, Rab10, Rabepk, Rad51d, Rae1,
Ramac, Ran, Rars1, Rbfa, Rfesd, Rft1, Rhbdd1, Ric8a, Riok1, Riok2, Riox1, Riox2, Rpap3, Rpf2, Rpgrip1l, Rpl7l1, Rpp40, Rrp12, Rrp15, Rrp1b, Rrp36, Rrp9, Rrs1, Rslcan18, Rtl6,
Ruvbl1, Ruvbl2, Rwdd2b, Rxylt1, Saal1, Sae1, Scamp3, Scfd2, Sco1, Sdad1, Sdsl, Sec11c, Sec23b, Sec61a1, Selenos, Sf3a3, Sf3b3, Sfxn4, Shq1, Sigmar1, Sir2l1, Slc25a15, Slc27a4, Slc35b1, Slc35b4,
Slc35f6, Slc3a2, Slc46a1, Slc5a6, Slc66a1, Slx9, Smarca4, Smg9, Smim15, Smug1, Smyd5, Snapc5, Snrnp40, Snrpb2, Snrpc, Snrpd1, Snrpd3, Snrpe, Snrpf, Spcs2, Spryd4, Srm, Srp54a, Srp54b, Srp54c,
Srprb, Srrd, Ssb, Ssbp1, Ssr3, Ssrp1, Stard3nl, Stip1, Stoml1, Stt3a, Surf4, Surf6, Suv39h2, Sypl2, Taco1, Tango6, Tarbp2, Tbrg4, Tcof1, Tctn3, Tex261, Tfb2m, Tfcp2, Thnsl1, Thop1,
Thtpa, Thumpd3, Timcc, Timm10b, Timm17a, Timm21, Timm22, Timm23, Timm50, Timm8a1, Timm8b, Tiprl, Tma16, Tmco1, Tmem126a, Tmem147, Tmem177, Tmem185b, Tmem186, Tmem201, Tmem216, Tmem223, Tmem230, Tmem250, Tmem267,
Tmx2, Tomm22, Top3a, Triap1, Trim27, Trmt1, Trmt10c, Trmt5, Trmt61a, Trnt1, Trp53, Trub2, Tsen15, Tsen2, Tsfm, Tsn, Tspyl5, Tsr1, Ttc27, Ttc4, Tti1, Tti2, Twnk, Txndc15, Txnl1,
Ube2g2, Ube2o, Ubfd1, Ubiad1, Ublcp1, Ubxn8, Ufsp1, Uggt1, Umps, Uqcc2, Urb1, Urb2, Utp14a, Utp14b, Utp20, Utp23, Utp25, Utp6, Vars1, Vdac1, Vma12, Vta1, Wdr12, Wdr25, Wdr3,
Wdr35, Wdr4, Wdr46, Wdr5, Wdr77, Wdr89, Wrap53, Xpo5, Xrcc5, Yars1, Yif1a, Yipf1, Zc3hc1, Zdhhc16, Zfp202, Zfp583, Zfp593, Zfp786, Zfp82, Zfp941, Zkscan7, Znhit6, Zpr1, Zswim7
